Organism: Homo sapiens
Source: ChEA3 tissue library, innate immunity
Content: genes co-expressed with the factor in samples of this tissue

Co-expressed genes (300):
TTC7B, GCNT3, OR2A9P, STPG1, OR2A20P, PPP1R13L, POLN, SLC6A4, PRSS27, RP11-111M22.2, SLC15A1, ANKS4B, ITIH5, LRRC2, ZNF835, DNAJC22, ZNF665, MYCBPAP, ZNF829, ZNF157, KIF6, SCLY, DEPDC4, CCDC158, TRIML2,
FAM221A, CYP3A5, NPFFR1, CRPPA, SAG, DAND5, MYO15A, CA5A, ZNF442, AC005086.1, CCL16, RP11-358L22.2, PCDHGA6, C5orf63, ECHDC2, SACK1F, HERC2P8, SYT12, HERC2P5, SLC9A4, PCDHB1, NOS1, SPIRE2, FBXL18, CFAP74,
FBXO48, IQANK1, CFAP221, CIBAR1P2, PNLIPRP1, LRRC74B, EFCAB5, CHDH, TSPAN10, PGM5P2, SIM2, KLK2, NXNL2, EFCAB12, AL354828.1, FAM153B, ZIK1P1, MRPS17P1, RHD, PGBD4, FADS6, RP1-217P22.2, ZNF66, CHST6, SPINK9,
PLPP2, PDE11A, ZNF486, TRIM41, SCRG1, ZBTB8B, CFAP97D1, C2orf81, MYLK3, GSTO2, NEK5, MCF2L2, USHBP1, GSDMB, METTL8, KIR3DX1, CFAP92, ZNF774, CLDN11, ANKRD30B, KCNH5, ETFBKMT, LYPD5, MGAT4C, Z97634.3,
TOGARAM2, HNRNPA1P54, TCF23, STAP2, C6orf132, LYRM7, CCT6B, ZNF493, CYP4F8, RPS6KA5, PLA2R1, ERCC4, ELAPOR1, GREB1, RP11-749H20.3, ZNF280B, SLC24A2, RP11-229P13.2, VSIG10, EPPIN, TMEM220, ALG14, MAB21L3, TRIM73, EFCAB11,
PTPN14, AKR1B15, RAD54L2, RP11-310N16.1, NAALADL2, PRR19, HERC4, RP1-296G17.3, GLB1L3, KCNE4, ONECUT3, MINAR2, ACKR2, KCNG4, METTL21A, GYG2P1, REXO1L1P, RP11-307A17.2, GGT6, CHST12, DNAH2, RP11-566K19.12, SLC19A3, LRAT, CTC-543D15.1,
EXPH5, ZNF585B, CRX, AARD, PCDHA9, LIPH, ZNF527, CCBE1, ZNF546, SLC13A5, MRPS23, WTIP, CLDN4, FMO3, XXBAC-BCX105G6.12, RBM22P2, TMPRSS4, ZNF70, BTBD9, FAM107A, GALR1, ZNF440, FAM228B, GEMIN6, ZNF716,
SKINT1L, C4orf36, CCDC122, CYB5R5, GJD2, MIA2, ARHGEF34P, MARVELD2, KLRD1, ABHD1, AC073065.3, CEP41, MANSC1, NAP1L6P, DENND2C, RPH3AL, DCD, ZNF396, PPIAL4G, POTEC, RP11-93O17.2, SPP2, LMOD3, GNRHR2, ANXA8L1,
SPATA17, GRAMD4P3, RP5-994D16.11, CTB-134H23.3, C2CD3, HRG, SLC52A1, RASEF, GUSBP3, AC073333.1, AGXT, AC109486.1, FGFR2, DNAH9, EFCAB6, AGBL4, SLC35A3, FLRT2, CMB9-22P13.1, RIC8B, FUT1, ZNF7, SLC35E3, MED15P9, CPEB1,
RP11-154D6.2, LRRD1, FBXO15, OLAH, TMEM116, ACSBG1, CTAGE8, CDC27P1, SLC25A16, SPATA6L, PTGR3, KCNV1, UBE2D4, SLC35D4, AP006285.1, AP006285.2, RP11-15G8.1, HLA-V, ZYG11A, KCNJ6, TMEM78, CFAP69, RP11-578F21.4, SIX3, AC006509.7,
ABO, GPLD1, COL8A1, VDAC1P8, PLAG1, ZBTB8A, RAD52, CNKSR3, AL023875.1, HSD17B2, HTN1, MARVELD3, WDR31, TNR, ARHGEF5, GTF2IP7, ATAD3C, ZNF26, HYKK, AC156455.2, TSSC2, CYP2B6, ZNF383, GOLGA6L22, AP002962.1,
ASPA, RHOD, CEACAM1, CIMIP5, RP5-1000K24.2, ADIPOQ, RBFOX3, H4C15, OR9Q1, RP11-350O14.18, RP11-38O23.4, STMND1, LDB3, MOG, SCYL3, CDH19, AC004386.4, SLC3A1, GDPGP1, PCOLCE2, MEIOC, FAM47E, TAC4, RPL21P135, SLC26A4

Transcription factor: NPAS2 (neuronal PAS domain protein 2)
